Organism: Homo sapiens
Source: Harmonizome dataset GeneRIF Biological Term Annotations
Set type: biological term
Association: gene-biological term associations from literature-supported statements describing functions of genes
Measurement: association by literature curation

Genes (9):
DMD, F5, IL7R, LRRK2, MTHFR, PPARG, PROCR, RAG1, RAG2

Set: mutationspolymorphisms
